Organism: Gallus gallus
Source: miEAA, miRBase Seed family mature

microRNAs (1):
- gga-miR-124a-5p

microRNA set: UUCACAG
